Organism: Bos taurus
Source: Gene Ontology annotations
Aspect: biological process
Evidence codes: IEA electronic annotation

Genes annotated directly (1):
- NME2 (NME/NM23 nucleoside diphosphate kinase 2): involved in, IEA

Further genes annotated to more specific terms (37):
- DLL1 (delta like canonical Notch ligand 1)
- CYP27B1 (cytochrome P450 family 27 subfamily B member 1)
- ELAPOR2 (endosome-lysosome associated apoptosis and autophagy regulator family member 2)
- PKP1 (plakophilin 1)
- KRT2 (keratin 2)
- ETV4 (ETS variant transcription factor 4)
- DSG1 (desmoglein 1)
- EXTL3 (exostosin like glycosyltransferase 3)
- SRSF6 (serine and arginine rich splicing factor 6)
- BMP4 (bone morphogenetic protein 4)
- ZFP36 (ZFP36 ring finger protein)
- FOXC1 (forkhead box C1)
- OVOL2 (ovo like zinc finger 2)
- ROCK2 (Rho associated coiled-coil containing protein kinase 2)
- WDR62 (WD repeat domain 62)
- ZBED2 (zinc finger BED-type containing 2)
- KRT14 (keratin 14)
- ERBIN (erbb2 interacting protein)
- MAFF (MAF bZIP transcription factor F)
- KRT84 (keratin 84)
- MACROH2A1 (macroH2A.1 histone)
- COPS3 (COP9 signalosome subunit 3)
- NCOA3 (nuclear receptor coactivator 3)
- TRIM16 (tripartite motif containing 16)
- PRKCH (protein kinase C eta)
- MED1 (mediator complex subunit 1)
- MAFG (MAF bZIP transcription factor G)
- SFN (stratifin)
- SHOC2 (SHOC2 leucine rich repeat scaffold protein)
- DSP (desmoplakin)
- KRT36 (keratin 36)
- ALOX15B (arachidonate 15-lipoxygenase type B)
- KRT10 (keratin 10)
- TMEM79 (transmembrane protein 79)
- ABCA12 (ATP binding cassette subfamily A member 12)
- A0AAA9TQE8
- KDF1 (keratinocyte differentiation factor 1)

GO term: regulation of epidermis development
Any process that modulates the frequency, rate or extent of epidermis development.
Identifier: GO:0045682
Synonyms: regulation of epidermal development
Parent terms: is a regulation of developmental process
Regulates: regulates epidermis development
Child terms with annotated genes: regulation of epidermal cell differentiation (34); negative regulation of epidermis development (4); positive regulation of epidermis development (24)
